Disease: hypogonadotropic hypogonadism 15 with or without anosmia
Species: Homo sapiens
Database: Rat Genome Database disease ontology annotations
Description: A hypogonadotropic hypogonadism that has material basis in mutation in the HS6ST1 gene on chromosome 2q14, sometimes in association with mutations in other genes.
Identifier: DOID:0090075
Synonyms: HH15
Parent terms: is a autosomal dominant disease; is a hypogonadotropic hypogonadism; is a Olfaction Disorders
Evidence codes: IAGP association of genotype and phenotype

Genes annotated directly (1):
- HS6ST1 (heparan sulfate 6-O-sulfotransferase 1): IAGP from ClinVar; IAGP from OMIM; IAGP from ClinVar PMID:21700882; 2 more
